Organism: Homo sapiens
Source: ChEA3 tissue library, retina
Content: genes co-expressed with the factor in samples of this tissue

Co-expressed genes (300):
RP11-44F14.1, TEX35, ANKRD20A5P, ACSBG1, RP11-44D5.1, RP11-386I23.1, RP5-1198O20.5, PGBD2, ANKUB1, XRCC2, TAMM41, SPATA21, PLG, RP11-15J10.8, C2orf92, CTD-2521M24.4, EFCAB5, C4orf17, TPTE2P2, RHD, CYP1A2, FABP2, LRRD1, SPP2, ZG16,
CPN2, RP11-64D22.1, SFXN2, SLCO4C1, GBP5, MTERF1, TECRL, CLEC2D, DELEC1, AC010980.2, LMNTD1, LRRC74B, POLR2J2, BEST3, MCM9, LDHAL6CP, PLEKHA8P1, KIAA2012, FAM180B, CCDC38, CLEC4E, NBEAP1, CYP4F8, F2RL3, RP11-229P13.2,
RP11-551L14.4, MARCKSL1P2, ZNF26, SUCLG2P4, RP11-402K9.1, GK5, EPS15P1, SRD5A1, PTGIR, ADGRF5P1, APELA, RP4-701O16.5, TSEN2, NANOG, DLEU1, RP11-47I22.4, TCEANC2, DYNAP, SPATA6L, RBM28, ZC3H12D, B4GALNT2, RPS4XP5, RP11-646I6.3, ZCCHC4,
TTC34, AC004980.9, SIGLEC10, CLLU1, ZBTB8B, PDE3B, LILRA6, AMD1P4, MCOLN2, ANKRD20A3P, SLC22A25, RP11-9J18.1, LAX1, CFTR, EPPIN, TTC16, AP002962.1, TMPRSS11B, LCN15, GTSF1, STK31, NUDT16L2P, C2orf81, ACBD7, FADS6,
OTOA, MOGAT3, PUS7L, TAC4, ODF2L, ARHGAP42P4, RP11-15G8.1, SLC35E3, RAD51D, RP1-217P22.2, FIRRM, DUSP11, NXNL2, RP4-569D19.5, RGS13, SYCP1, KLRG1, SERTAD4BP, ENPP7P8, DNTTIP2, OFCC1, ARHGAP15, MS4A2, RP11-167N24.3, LHFPL5,
GLIPR1L2, AC007040.11, PRDM14, USHBP1, GFI1B, OR7A5, ADAT2, ACSM2B, PATE4, ZNF200, AP005901.1, ANKRD20A19P, RP11-678L1.1, ANXA13, ZDHHC15, CD3G, ASPA, YWHAQP5, TNFRSF9, TRPM8, METTL8, SFT2D2, RP11-10O17.1, KRTAP5-11, HYKK,
TPRXL, ESYT3, HACD4, DFFB, HELB, EFCAB3, POTEC, TAL1, IGFL2, FMO5, PCDHB1, PACRGL, SRARP, RP11-307A17.2, CFAP251, EP400P1, RP11-749H20.3, AP006285.1, AP006285.2, SLC25A45, FBXO24, POU5F2, TPTE2P6, BP-21201H5.1, NBPF9,
ICAM2, CD84, RPL7L1P10, ZNF788P, TPM3P9, RP5-1000K24.2, ASB3, TTC6, CTD-2206N4.4, CTC-281F24.3, TPO, NOX5, ADGRD1, PCDHA4, CYB5R5, HEMGN, ZKSCAN3, HNRNPA1P54, FGF13, KIR3DX1, RP11-74M13.4, UGT1A1, NFX1, ZNF19, IGSF6,
KLF8, TMEM213, TMPRSS11BNL, POLR1HASP, HNRNPA3P14, ERVW-1, SLC3A1, FAM221A, CECR7, C4orf36, ANKLE1, LTO1, SLC18A1, PRDM7, HTRA4, CYB5R4, CHST12, PRKCH, KCNV1, NEDD4, BCORP1, TMC2, LIN28A, LCLAT1, SHISAL2A,
HLA-DQA1, CFAP69, FAM241A, CATSPERB, FSIP2, FBXL18, ABO, IQCF3, ZNF812P, KHDC1, CFAP299, ARL11, KLRD1, TCAF2, FRK, PPHLN1, CMSS1, LCT, DHRS2, CFL1P1, FUT1, CNR2, ATAD3C, RP11-147I3.1, RP5-1063M23.3,
RP1-274L7.4, GYPA, SLC52A1, INSL6, CCDC30, PINLYP, MTCYBP14, GOLGA2P11, RPL3L, HTN1, VENTX, XAF1, KATNAL2, SHE, AL049794.1, CCDC169, CDK4P1, TMEM236, HTN3, ERICH3, ATP5F1AP10, CASP16P, SPRYD4, FBXW12, CFLAR,
ATP10B, INTU, FAM153B, ZBTB8A, SULT1B1, TAF1L, CCDC122, CYP46A1, HSPBAP1, RP11-484L7.2, IDO2, RP11-536C10.3, DNAJC10, NOS3, CYP4F11, RP11-455G16.1, OLA1P3, SCML4, HMGN2P46, RP11-58E21.1, RP11-2I17.1, ALG11, CYP2C9, CTC-250P20.1, P2RY13

Transcription factor: ZNF169 (zinc finger protein 169)
